# protein/peptide accumulation: normal

Organism: Nakaseomyces glabratus CBS 138
Source: Candida Genome Database phenotype annotations

Abundance of a specified peptide/protein; production to a certain level.

Genes whose perturbation gives this phenotype (1):
- KRE5 (Kre5p): repressible, haploid, classical genetics, under repressive conditions, wild-type cell wall β-1,3-glucan content PMID:27548283
